# GO0006694 steroid biosynthetic process

Organism: Rattus norvegicus
Source: miEAA, miRWalk GO mature

microRNAs (3):
rno-miR-125a-3p, rno-miR-125a-5p, rno-miR-455-5p
